PMC4686761-ncomms10068-s5.xlsx-Fig4A-Supplementary Data 4A Potential CREB-targets And Genes With Increase Of H3K4me3 Among The 326 Upregulated Genes In PTEN- - NSCs CREB1
Homo sapiens, Enrichr library Rummagene transcription factors

Study: PMC4686761
Set type: gene sets mined from supplementary tables of open-access papers
Resource: https://rummagene.com/

Genes (163):
ACTC1, ACY1, ADD2, ADORA1, ADRA1B, AFAP1L2, AGPAT2, ALDH1L2, ANKRD6, APOBEC3B, APOBEC3D, APOBEC3F, APOBEC3G, APOBEC3H, AQP3, ARHGAP23, ATF3, BACE2, BLVRB, BMF, BMPR1B, CA2, CACNG6, CARD10, CCDC69,
CCN2, CD248, CD74, CDC42EP1, CDKN1A, CDON, CDRT4, CEBPD, CHCHD10, CLDN1, CLSTN2, CNN1, CP, CRYBA1, CRYBB1, CSDC2, CSRP1, DBX1, DLG2, ECM1, EMILIN3, EMP3, EPHX2, FABP3, FAM107A,
FAM124A, FECH, FOSL2, FRAS1, FRY, FXYD5, GALK1, GBX1, GDF15, GLIPR1, GSN, HAPLN3, HBEGF, HSD17B14, HSPA4L, HSPB8, IFI27, IFI27L1, IFI27L2, IFITM2, IFITM3, IL27RA, IRX3, ISG15, JDP2,
KCNN3, KIF17, KREMEN2, LAMA4, LGALS1, LGR5, LHX1, LIMCH1, LIMS2, LIPG, LMCD1, LOXL1, MAP3K8, MAPK11, MATN2, MYL9, MYLK, N4BP3, NEO1, NMU, NOS3, NQO1, NRIP3, OLFML3, P3H2,
PALLD, PALM2AKAP2, PALM3, PAX3, PAX7, PCYT1B, PDE1B, PDGFRB, PDLIM2, PDLIM3, PIEZO1, PLAT, POMC, PPM1J, PRDM1, PRIMA1, PTP4A3, PTPRE, PYGM, RAB31, RASGEF1B, RELB, RGS10, RGS4, RND2,
RRAS, RYR1, S100A10, S100A11, S100A13, SDC4, SDSL, SEC14L5, SEMA3B, SEMA3F, SERPINB8, SERPINB9, SH2D5, SLC16A10, SLC5A12, SP140, SP140L, SP8, SPINT2, SPON2, SST, ST6GAL2, STAR, SUSD2, SYNJ2,
SYTL2, TAGLN2, TENT5B, TKTL1, TMEM132D, TMEM176A, TNFRSF12A, TPM2, TRIB3, TRPV3, TSPAN15, UCP2, ZNF185
